# positive regulation of kinetochore assembly

Organism: Schizosaccharomyces pombe
Source: Gene Ontology annotations
Aspect: biological process
Evidence codes: EXP inferred from experiment; IMP mutant phenotype

Any process that activates or increases the frequency, rate or extent of kinetochore assembly.

Genes annotated directly (3):
- cdc2 (cyclin-dependent protein kinase Cdk1/Cdc2): involved in, EXP PMID:34810257
- ark1 (aurora kinase): involved in, EXP PMID:29180432
- gsk3 (serine/threonine protein kinase Gsk3): involved in, IMP (has input mis12) PMID:12773390

Identifier: GO:1905561
Synonyms: up regulation of kinetochore assembly; up-regulation of kinetochore assembly; upregulation of kinetochore assembly
Parent terms: is a positive regulation of protein-containing complex assembly; is a regulation of kinetochore assembly; is a positive regulation of organelle assembly; is a positive regulation of chromosome organization
Regulates: positively regulates kinetochore assembly
